# Abnormal sperm motility

Organism: Homo sapiens
Source: Human Phenotype Ontology gene annotations

An anomaly of the mobility of ejaculated sperm.

Genes with this phenotype in their diseases (55):
- DNAAF3 (dynein axonemal assembly factor 3): Primary ciliary dyskinesia (ORPHA:244, frequent)
- HYDIN (HYDIN axonemal central pair apparatus protein): Primary ciliary dyskinesia (ORPHA:244, frequent)
- TTC12 (tetratricopeptide repeat domain 12): Primary ciliary dyskinesia (ORPHA:244, frequent)
- DNAI1 (dynein axonemal intermediate chain 1): Primary ciliary dyskinesia (ORPHA:244, frequent)
- RPGR (retinitis pigmentosa GTPase regulator): Primary ciliary dyskinesia (ORPHA:244, frequent)
- DNAH1 (dynein axonemal heavy chain 1): Primary ciliary dyskinesia (ORPHA:244, frequent)
- DNAAF19 (dynein axonemal assembly factor 19): Primary ciliary dyskinesia (ORPHA:244, frequent)
- DAW1 (dynein assembly factor with WD repeats 1): Primary ciliary dyskinesia (ORPHA:244, frequent)
- NEK10 (NIMA related kinase 10): Primary ciliary dyskinesia (ORPHA:244, frequent)
- BRWD1 (bromodomain and WD repeat domain containing 1): Primary ciliary dyskinesia (ORPHA:244, frequent)
- CFAP300 (cilia and flagella associated protein 300): Primary ciliary dyskinesia (ORPHA:244, frequent)
- DNAL1 (dynein axonemal light chain 1): Primary ciliary dyskinesia (ORPHA:244, frequent)
- RSPH1 (radial spoke head component 1): Primary ciliary dyskinesia (ORPHA:244, frequent)
- DNAAF6 (dynein axonemal assembly factor 6): Primary ciliary dyskinesia (ORPHA:244, frequent)
- FOXJ1 (forkhead box J1): Primary ciliary dyskinesia (ORPHA:244, frequent)
- DNAH11 (dynein axonemal heavy chain 11): Primary ciliary dyskinesia (ORPHA:244, frequent)
- LRRC56 (leucine rich repeat containing 56): Primary ciliary dyskinesia (ORPHA:244, frequent)
- DNAH9 (dynein axonemal heavy chain 9): Primary ciliary dyskinesia (ORPHA:244, frequent)
- NME8 (NME/NM23 family member 8): Primary ciliary dyskinesia (ORPHA:244, frequent)
- NME5 (NME/NM23 family member 5): Primary ciliary dyskinesia (ORPHA:244, frequent)
- DNAAF11 (dynein axonemal assembly factor 11): Primary ciliary dyskinesia (ORPHA:244, frequent)
- SPEF2 (sperm flagellar and cilia associated 2): Primary ciliary dyskinesia (ORPHA:244, frequent)
- DNAAF1 (dynein axonemal assembly factor 1): Primary ciliary dyskinesia (ORPHA:244, frequent)
- DRC2 (dynein regulatory complex subunit 2): Primary ciliary dyskinesia (ORPHA:244, frequent)
- OFD1 (OFD1 centriole and centriolar satellite protein): Primary ciliary dyskinesia (ORPHA:244, frequent)
- SPAG1 (sperm associated antigen 1): Primary ciliary dyskinesia (ORPHA:244, frequent)
- CFAP298 (cilia and flagella associated protein 298): Primary ciliary dyskinesia (ORPHA:244, frequent)
- CCDC40 (coiled-coil domain 40 molecular ruler complex subunit): Primary ciliary dyskinesia (ORPHA:244, frequent)
- RSPH4A (radial spoke head component 4A): Primary ciliary dyskinesia (ORPHA:244, frequent)
- ODAD3 (outer dynein arm docking complex subunit 3): Primary ciliary dyskinesia (ORPHA:244, frequent)
- PRKAR1A (protein kinase cAMP-dependent type I regulatory subunit alpha): Carney complex (ORPHA:1359, occasional)
- MCIDAS (multiciliate differentiation and DNA synthesis associated cell cycle protein): Primary ciliary dyskinesia (ORPHA:244, frequent)
- DNAH7 (dynein axonemal heavy chain 7): Primary ciliary dyskinesia (ORPHA:244, frequent)
- CCDC39 (coiled-coil domain 39 molecular ruler complex subunit): Primary ciliary dyskinesia (ORPHA:244, frequent)
- DRC1 (dynein regulatory complex subunit 1): Primary ciliary dyskinesia (ORPHA:244, frequent)
- DNAAF5 (dynein axonemal assembly factor 5): Primary ciliary dyskinesia (ORPHA:244, frequent)
- CCNO (cyclin O): Primary ciliary dyskinesia (ORPHA:244, frequent)
- STK36 (serine/threonine kinase 36): Primary ciliary dyskinesia (ORPHA:244, frequent)
- CFAP221 (cilia and flagella associated protein 221): Primary ciliary dyskinesia (ORPHA:244, frequent)
- CFAP74 (cilia and flagella associated protein 74): Primary ciliary dyskinesia (ORPHA:244, frequent)
- DNAAF2 (dynein axonemal assembly factor 2): Primary ciliary dyskinesia (ORPHA:244, frequent)
- PDE11A (phosphodiesterase 11A): Carney complex (ORPHA:1359, occasional)
- RSPH3 (radial spoke head 3): Primary ciliary dyskinesia (ORPHA:244, frequent)
- ODAD2 (outer dynein arm docking complex subunit 2): Primary ciliary dyskinesia (ORPHA:244, frequent)
- DNAJB13 (DnaJ heat shock protein family (Hsp40) member B13): Primary ciliary dyskinesia (ORPHA:244, frequent)
- ZMYND10 (zinc finger MYND-type containing 10): Primary ciliary dyskinesia (ORPHA:244, frequent)
- DNAAF4 (dynein axonemal assembly factor 4): Primary ciliary dyskinesia (ORPHA:244, frequent)
- RSPH9 (radial spoke head component 9): Primary ciliary dyskinesia (ORPHA:244, frequent)
- DNAI2 (dynein axonemal intermediate chain 2): Primary ciliary dyskinesia (ORPHA:244, frequent)
- DNAH5 (dynein axonemal heavy chain 5): Primary ciliary dyskinesia (ORPHA:244, frequent)
- GAS2L2 (growth arrest specific 2 like 2): Primary ciliary dyskinesia (ORPHA:244, frequent)
- ODAD1 (outer dynein arm docking complex subunit 1): Primary ciliary dyskinesia (ORPHA:244, frequent)
- ODAD4 (outer dynein arm docking complex subunit 4): Primary ciliary dyskinesia (ORPHA:244, frequent)
- CLXN (calaxin): Primary ciliary dyskinesia (ORPHA:244, frequent)
- DRC4 (dynein regulatory complex subunit 4): Primary ciliary dyskinesia (ORPHA:244, frequent)

Further genes annotated to more specific terms (73):
AK7, AK9, AKAP3, ALG5, ALG9, ARL2BP, ARMC12, ARMC2, BICC1, BRDT, CATIP, CATSPER1, CATSPER2, CCDC146, CCDC34, CCIN, CDC14A, CEP112, CFAP206, CFAP251, CFAP410, CFAP43, CFAP45, CFAP47, CFAP54,
CFAP57, CFAP58, CFAP61, CFAP65, CFAP69, CFAP70, CFAP91, CT55, CYLC1, DNAH10, DNAH12, DNAH17, DNAH2, DNAH8, DNAJB11, DNALI1, DNHD1, DZIP1, FBXO43, FSIP2, GANAB, GBA2, HNF1B, IFT140, IFT74,
KCNU1, KLHL10, LRRC23, NEK8, NUP210L, PDHA2, PKD1, PKD2, PMFBP1, RPL10L, SEPTIN12, SLC26A8, SPACA1, SPAG17, SPINK2, SSX1, STK33, STRC, SUN5, TEKT3, TTC29, USP26, WDR19

Identifier: HP:0012206
Parent terms: is a Abnormal sperm physiology
Child terms with annotated genes: Reduced sperm motility (79); Reduced progressive sperm motility (27)
